Relations of Homo sapiens GLRX2 in MSigDB transcription factor motif sets, through Pathway Commons

GLRX2 has its expression controlled by LEF1.